Organism: Homo sapiens
Source: miEAA, miRBase Seed family mature

microRNAs (1):
hsa-miR-5003-3p

microRNA set: ACUUUUC
